wax metabolic process
Arabidopsis thaliana, Gene Ontology annotations

The chemical reactions and pathways involving wax, a compound containing C16 and C18 fatty acids.

Identifier: GO:0010166
Synonyms: wax metabolism
Parent terms: is a fatty acid derivative metabolic process
Child terms with annotated genes: wax biosynthetic process (25)
Aspect: biological process
Evidence codes: IBA biological aspect of ancestor; IMP mutant phenotype

Genes annotated directly (1):
- SHN1 (Integrase-type DNA-binding superfamily protein): acts upstream of or within, IMP PMID:15319479 | involved in, IBA

Further genes annotated to more specific terms (25):
- AT1G06360 (Fatty acid desaturase family protein)
- AT5G02890 (HXXXD-type acyl-transferase family protein)
- AT4G13840 (HXXXD-type acyl-transferase family protein)
- AT5G12420 (O-acyltransferase (WSD1-like) family protein)
- SGS3 (XS domain-containing protein / XS zinc finger domain-containing protein-like protein)
- LACS1 (AMP-dependent synthetase and ligase family protein)
- WSD1 (O-acyltransferase (WSD1-like) family protein)
- CER9 (RING/U-box superfamily protein)
- CER10 (3-oxo-5-alpha-steroid 4-dehydrogenase family protein)
- CER2 (HXXXD-type acyl-transferase family protein)
- ATCES1 (Alkaline phytoceramidase (aPHC))
- ABCG12 (ABC-2 type transporter family protein)
- CER4 (Jojoba acyl CoA reductase-related male sterility protein)
- AT1G21540 (AMP-dependent synthetase and ligase family protein)
- KCS6 (3-ketoacyl-CoA synthase 6)
- ACLA-1 (ATP-citrate lyase A-1)
- AT3G21080 (ABC transporter-like protein)
- CER3 (Fatty acid hydroxylase superfamily)
- KCS1 (3-ketoacyl-CoA synthase 1)
- CER1 (Fatty acid hydroxylase superfamily)
- ABCG15 (ABC-2 type transporter family protein)
- RDR1 (RNA-dependent RNA polymerase 1)
- BCAT-1 (branched-chain amino acid transaminase 1)
- AT3G49210 (O-acyltransferase (WSD1-like) family protein)
- CYP96A15 (cytochrome P450, family 96, subfamily A, polypeptide 15)
